Organism: Homo sapiens
Source: Harmonizome dataset CTD Gene-Chemical Interactions
Set type: chemical
Association: gene-chemical associations by manual literature curation
Measurement: association by literature curation

Genes (17):
CASP3, CASP7, CASP9, CCND1, CDK2, CDK4, ICAM1, MCL1, MMP14, RELA, SMAD2, SMAD4, TGFB1, TGFBR1, TGFBR2, TIMP2, TNFRSF10A

Gene set: isoangustone A
Link: http://ctdbase.org/detail.go?type=chem&acc=C551631
